rhinoscleroma
Homo sapiens, Alliance of Genome Resources disease annotations

A primary bacterial infectious disease that involves the inflammation of mucosa lining the nasal cavity, pharynx, larynx, trachea and bronchi that is characterized by the formation of granulomas, dense induration of the tissues and nodular deformity caused by Klebsiella rhinoscleromatis.

Identifier: DOID:11336
Synonyms: nasal scleroma; nasal scleromas; rhinoscleromas
Parent terms: is a primary bacterial infectious disease; is a nose disease; is a Bacterial Skin Diseases; is a Klebsiella Infections; is a Respiratory Tract Infections
Evidence codes: IAGP association of genotype and phenotype

Associated genes (2):
- HLA-DQB1 (major histocompatibility complex, class II, DQ beta 1): implicated, IAGP PMID:17321882
- HLA-DQA1 (major histocompatibility complex, class II, DQ alpha 1): implicated, IAGP PMID:17321882
